igm immunoglobulin complex
Homo sapiens, Harmonizome dataset COMPARTMENTS Curated Protein Localization Evidence Scores

A protein complex composed of two identical immunoglobulin heavy chains of the IgM isotype and two identical immunoglobulin light chains, held together by disulfide bonds, and in its circulating form complexed with J chain in polymeric forms. An IgM immunoglobulin complex may be embedded in the plasma membrane or present in the extracellular space, in mucosal areas or other tissues, or circulating in the blood or lymph. (Gene Ontology, GO_0071753)

Set type: cellular component
Association: protein-cellular component associations by integrating evidence from manual literature curation
Measurement: association by literature curation

Genes (3):
- JCHAIN (joining chain of multimeric IgA and IgM)
- IGHM (immunoglobulin heavy constant mu)
- IGKV3-20 (immunoglobulin kappa variable 3-20)
